GO term: detection of bacterium
Species: Homo sapiens
Database: Gene Ontology annotations
Description: The series of events in which a stimulus from a bacterium is received and converted into a molecular signal.
Identifier: GO:0016045
Synonyms: detection of bacteria
Parent terms: is a response to bacterium; is a detection of other organism
Child terms with annotated genes: detection of bacterial lipoprotein (4)
Aspect: biological process
Evidence codes: IBA biological aspect of ancestor; IDA direct assay; IEA electronic annotation; IMP mutant phenotype; TAS traceable author statement

Genes annotated directly (12):
- NOD1 (nucleotide binding oligomerization domain containing 1): involved in, IDA PMID:15653568
- PGLYRP3 (peptidoglycan recognition protein 3): involved in, IDA PMID:11461926; IEA
- PGLYRP2 (peptidoglycan recognition protein 2): involved in, IDA PMID:11461926; IEA
- CD1D (CD1d molecule): involved in, TAS PMID:14500461
- HLA-DRB1 (major histocompatibility complex, class II, DR beta 1): involved in, IMP in interaction with taxon 1280 PMID:22321387
- PGLYRP1 (peptidoglycan recognition protein 1): involved in, IDA PMID:11461926; IEA
- HLA-A (major histocompatibility complex, class I, A): involved in, IMP in interaction with taxon 1280 PMID:22321387
- HLA-B (major histocompatibility complex, class I, B): involved in, IMP in interaction with taxon 1280 PMID:22321387
- NOD2 (nucleotide binding oligomerization domain containing 2): involved in, IDA PMID:15653568
- NAIP (NLR family apoptosis inhibitory protein): involved in, IBA
- PGLYRP4 (peptidoglycan recognition protein 4): involved in, IDA PMID:11461926; IEA
- NLRC4 (NLR family CARD domain containing 4): involved in, IDA PMID:15107016; IBA; IEA

Further genes annotated to more specific terms (4):
SSC5D TLR1 TLR6 TLR2
